# PMC7082080-NIHMS1547842-supplement-1547842 Supp Tab1.xlsx-genes Tworeplicates Up 3Rzs rm-V1

Organism: Homo sapiens
Source: Enrichr library Rummagene signatures
Set type: gene sets mined from supplementary tables of open-access papers
Resource: https://rummagene.com/

Labelled up (714):
AAAS, ABCC10, ACBD3, ACHE, ACSL1, ACSL5, ACTL7B, ACTN2, ACVR1, ADAM22, ADAMDEC1, ADCY7, AFM, AGPAT2, AK3, AK4, AK4P3, AKAP1, ALDH1A1, ALOX5AP, ALPK1, AMELX, AMELY, AMH, ANAPC11,
ANGEL1, ANGPTL2, ANKRD13A, ANKRD29, ANO8, ANXA6, AP4M1, ARHGAP10, ARHGAP17, ARHGAP21, ARHGEF1, ARHGEF18, ARSB, ASAP1, ASGR2, ASIC1, ASTE1, ATF6B, ATF7IP, ATF7IP2, ATP2B2, ATP6V1G2, AWAT2, B3GALNT2, B3GNT2,
B3GNT3, BAHD1, BAIAP2L2, BARD1, BAZ1A, BBS5, BCKDK, BCLAF3, BDH1, BEX1, BEX2, BLTP3A, BNIPL, BOD1L1, BPIFA1, BRCA1, BRCA2, BRINP2, BST1, BTN1A1, BTRC, C2CD3, C2CD4A, CACNB2, CACNG5,
CALR, CAMSAP3, CANT1, CAPN13, CAPN15, CARD6, CARHSP1, CARNS1, CBLN2, CBX3, CBX5, CCDC66, CCL15, CCL23, CCL25, CCL28, CD248, CD302, CD81, CD86, CD8A, CD99L2, CDC16, CDC42EP1, CDCA4,
CDH10, CDIPT, CEACAM1, CEACAM5, CEACAM6, CEACAM7, CENPC, CENPH, CEP120, CFC1, CFC1B, CHD2, CHERP, CHRNB2, CHURC1, CIAPIN1, CIBAR1, CIZ1, CKS1B, CLASRP, CLCN7, CLEC6A, CMPK1, CNR1, CNTN6,
COIL, CORO1B, CPN2, CRHR2, CSAD, CSF1R, CSMD2, CSNK1G3, CSNK2B, CST9, CST9L, CST9LP1, CSTF2T, CTSE, CTSL, CTSV, CUZD1, CWF19L2, CXCL5, CXCL6, CYP11B1, CYP11B2, DACH2, DAW1, DAZ1,
DAZ2, DAZ3, DAZ4, DAZL, DBF4, DBX1, DCAF5, DCLRE1B, DCST1, DCXR, DDA1, DDHD2, DDX55, DECR1, DISC1, DLC1, DNAJB7, DNMT3L, DOK1, DRD1, DSG1, DSTYK, DUSP10, DUSP29, DYNLL1,
ECT2L, EDN1, ELMOD3, EPB41, EPHA10, ERBB3, ERCC6, ERG28, ERGIC1, ERLEC1, ERRFI1, ESM1, EVA1A, EXD1, EXOSC3, EZH2, FAAP24, FAM114A1, FAM151B, FAM167B, FAM43B, FANCB, FANCM, FARP2, FBN2,
FBXO34, FBXW5, FCGR2A, FCGR2B, FCGR2C, FCRL6, FGR, FKBP14, FKBP2, FLT3LG, FMO4, FOXA2, FRMD3, FRMD8, FRMD8P1, FSHR, FTH1, FUCA1, FYB2, GABRA4, GALNTL6, GARIN5A, GARIN5B, GAS2L1, GCHFR,
GCSAM, GDI2, GFM2, GFOD1, GFRA2, GHRHR, GINS4, GLMN, GLMP, GMDS, GMFG, GMIP, GNG3, GPD1L, GPLD1, GPR108, GPR119, GPR161, GPR162, GPR62, GPT, GRIA1, GRIK2, GRIP1, GRK6,
GRM6, GRP, GSAP, GTF2F2, GTF2H2, GTF2H2C, GTF2H2C_2, GTPBP8, GTSF1L, GYPA, GYPB, GYPE, HABP4, HAS3, HBE1, HDHD5, HEBP1, HERC6, HIC2, HIKESHI, HLX, HPS6, HRH3, HSD17B1, HSD17B4,
HTR1A, HUNK, HYCC2, IFNA1, IFNA10, IFNA13, IFNA14, IFNA16, IFNA17, IFNA2, IFNA21, IFNA4, IFNA5, IFNA6, IFNA7, IFNA8, IGFLR1, IGSF9B, IKBIP, IL12RB2, IL13RA2, IL17B, IL1RAP, IL23R, IL2RB,
INTS6L, IQGAP2, ISCA1, ISL2, ISYNA1, ITGA11, ITGAX, ITSN2, JMJD6, KCNA1, KCNE2, KCNK12, KERA, KIAA0319L, KIAA0408, KIF21A, KIF24, KLHDC3, KLHL21, KLK1, KLK12, KPTN, KRTAP12-2, KRTAP12-3, KRTAP19-1,
KRTAP9-2, KRTAP9-3, KRTAP9-4, KRTAP9-6, KRTAP9-7, KRTAP9-8, KRTAP9-9, LACTB2, LARGE2, LATS1, LBP, LCMT2, LGI2, LGR4, LIMCH1, LIMD1, LMX1A, LOX, LSP1, LTA, LURAP1L, MAGEB6, MAGEB6B, MAP3K19, MAPKAPK5,
MAST2, MATR3, MBD3, MBIP, MDC1, MED13L, METTL27, MICOS10, MIPOL1, MITD1, MKNK2, MMAA, MNS1, MOCS2, MORC3, MPPED1, MROH2B, MRPL19, MRPL24, MRPL3, MRPS18B, MSMP, MSRB3, MTMR2, MTTP,
MYBPC1, MYDGF, MZB1, NAA16, NAALADL1, NAF1, NAPEPLD, NCF4, NCOA4, NCOA5, NCOA6, NDP, NDUFAF6, NEU3, NEURL3, NHLH1, NINJ2, NKD2, NKX6-1, NME4, NME5, NME6, NOA1, NOCT, NOMO1,
NOMO2, NOMO3, NPC2, NPY5R, NR4A1, NR5A1, NRSN1, NRXN2, NSG1, NT5E, NTHL1, NUDT14, NUDT15, NUDT19, OFD1, OLA1, OPTC, OR14C36, OR1E1, OR1E3, OR1Q1, OR2A14, OR2A25, OR4F16, OR4F21,
OR4F29, OR4F3, OR51G2, OR52A5, OR5B21, OR5H1, OR5H15, OR5H2, OR5H8, OR5K1, OR5K2, OR5V1, OR6A2, OR8I2, ORC6, OTOA, OTP, OXSR1, PABPC1L, PACS2, PACSIN2, PADI4, PAG1, PALB2, PARP16,
PCDHA4, PCDHB11, PCDHB12, PCDHGB7, PDIA4, PDPR, PDSS1, PDZD2, PEX11A, PEX14, PEX26, PGAP4, PGGHG, PHLDA1, PHLDA3, PIGU, PIGV, PIK3C2A, PIK3C2G, PIM2, PIP5K1A, PIWIL4, PLA2G3, PLAU, PLEKHG5,
PLPP1, PNPLA2, PNPLA6, POLR1H, POM121, POM121B, POM121C, PPIC, PPP2R2D, PRICKLE1, PRKAB1, PRKAG2, PRKCE, PRM3, PROC, PROZ, PRPS1, PRPS1L1, PRSS8, PSG1, PSG3, PSG4, PSG6, PSG7, PSG8,
PSG9, PSMC3IP, PTCD1, PTPRT, R3HDM4, RAB30, RAB33A, RAB9A, RAD54L, RALY, RAPGEF6, RASA2, RASD2, RASSF4, RASSF7, RCC1, RCC2, RECK, RERGL, RFNG, RFPL1, RFPL2, RFPL3, RFPL4A, RFPL4AL1,
RFWD3, RFX5, RGS12, RILPL2, RNASE2, RNASE3, RNF125, RNF186, RNF5, RNPEP, RO60, RPH3AL, RPP30, RPS6KL1, RWDD4, SATB1, SCAMP1, SCFD2, SDHAF1, SDR9C7, SEC61B, SELENOT, SERF1A, SERF1B, SERPINA3,
SERPINE3, SESN1, SETDB1, SFMBT2, SFTPB, SGCB, SH2D2A, SHFL, SI, SLAMF1, SLC12A4, SLC16A2, SLC16A8, SLC24A2, SLC25A14, SLC25A17, SLC25A26, SLC25A38, SLC29A3, SLC35A2, SLC35E3, SLC40A1, SLC50A1, SLC51A, SLC6A11,
SLC6A20, SLC7A10, SLC7A11, SLCO1B1, SLCO1B3, SLCO1B7, SLCO1C1, SLITRK2, SMPX, SNAI1, SOCS5, SOWAHD, SOX12, SOX17, SOX30, SPACA7, SPAG8, SPATA1, SPATA18, SPATA7, SPEF1, SPINK1, SPRR1B, SPRY3, SRCIN1,
SRPRA, SSB, ST8SIA6, STAT6, STON2, STPG1, SV2A, SYCP2, SYNM, SYT17, TAAR2, TAAR6, TAF5L, TALDO1, TAS2R19, TAS2R20, TAS2R30, TAS2R31, TAS2R33, TAS2R36, TAS2R43, TAS2R45, TAS2R46, TAS2R50, TBC1D16,
TBC1D22A, TBC1D5, TCEA1, TCL1A, TDP1, TEX13B, TFEC, THADA, THG1L, TIA1, TIGIT, TIMMDC1, TKFC, TMEM11, TMEM138, TMEM164, TMEM182, TMEM200A, TMEM205, TMPRSS3, TMX2, TNFRSF11B, TNNC1, TNRC6C, TNXA,
TNXB, TRAM1L1, TRIM14, TRIM2, TRIM31, TRIM59, TRMT44, TSLP, TTLL12, TUBAL3, TYK2, TYW1, TYW1B, UBD, UBE2G2, UBXN10, UGT1A1, ULK1, UNC80, UQCR11, USP9Y, VAT1L, VAX1, VRK3, WASF1,
WASF2, WDFY3, WDR38, WHR1, WNT2B, XRN1, XRN2, YBEY, YOD1, ZAR1, ZBTB1, ZBTB20, ZBTB26, ZBTB38, ZC2HC1A, ZC3HAV1L, ZFP28, ZKSCAN2, ZMYM3, ZNF117, ZNF184, ZNF235, ZNF281, ZNF426, ZNF490,
ZNF595, ZNF638, ZNF652, ZNF708, ZNF716, ZNF718, ZNF726, ZNF728, ZNF732, ZNF846, ZNF90, ZRANB3, ZUP1, ZWINT

Study: PMC7082080
